Organism: Homo sapiens
Source: miEAA, GO Annotations indirect mature

microRNAs (12):
- hsa-miR-6887-3p
- hsa-miR-7107-5p
- hsa-miR-6826-3p
- hsa-miR-335-5p
- hsa-miR-4691-5p
- hsa-miR-1234-3p
- hsa-miR-141-5p
- hsa-miR-6795-3p
- hsa-miR-214-5p
- hsa-miR-6792-3p
- hsa-miR-6735-3p
- hsa-miR-6749-3p

microRNA set: regulation of nervous system development (GO:0051960)
